Organism: Homo sapiens
Source: Harmonizome dataset ENCODE Transcription Factor Binding Site Profiles
Set type: transcription factor binding site profile
Association: gene-transcription factor binding site profile associations by binding of transcription factor near transcription start site of gene in cell line
Measurement: transcription factor DNA-binding by ChIP-seq

Genes (2164):
BAZ1B CRLF3 CRMA COL21A1 DONSON APOM DDX47 DCTPP1 ANKRD28 EDN2 DRC8 BFSP1 C1orf115 CDC42BPG CCNE2 ADAMTS5 CISD3 DHTKD1 CEP104 ACTC1 CRYBB2P1 DYRK3 CNTNAP5 CALB1 DHFR
CACNB3 ANGPT1 GRK2 C1GALT1 MISO1 DSCC1 ATF2 XTBD1 ARHGEF26-AS1 ARHGAP11B ACKR3 CRIP3 DDAH1 ARPC1A C8G ANO3 BPNT1 C15orf40 ACBD4 COA1 ASB8 CTSD CLUHP3 DCAF17 CENPH
COBLL1 ANKRD6 ATXN3 ANKRD18A DLX1 COMMD2 ANKFY1 CCDC42 CHD3 IRX2-DT EBF1 C2orf66 DHX9 FAM241B COL19A1 ATP7B CCL8 AKAP8L CDC37 CAPN10 C9orf43 CREBRF CDIPT APBB2 ATG16L2
CCDC178 CAPSL BOLA3 COBL BCAS4 CAMK2D ACRV1 HDHD5-AS1 DDX5 CCDC144NL DDIT4 ACP2 BHLHE40 EDAR CATSPERD ABHD5 CHRNB4 ARSD DDHD1 CCDC43 B3GALNT2 CIRBP CPT1C CANX BTD
ABT1 ADAMTS7 DDX20 ANLN CD58 ARHGAP10 CCDC175 ADAM19 ARPC5L ADNP CENPM CASC2 CCDC8 PCOTH CCDC73 DMKN CDCA4 ASXL2 CHST11 BGN ASL CEP120 AGPAT5 C19orf12 CTHRC1
ALG9 ARHGAP20 CCDC9B ECE2 CPEB3 ASAP3 BDH2 CCDC144BP COX15 CDC73 CYP7B1 ARL6IP6 COQ2 CPXM1 DSN1 C8orf82 CEP70 COL8A2 APOA5 DYNC1LI2 AFAP1 ATP6V1G1 CARM1 ANKRD50 BYSL
ADD2 DGAT1 ATP5ME ABCB7 DDX19B CDRT15P3 C10orf90 ADAMTS8 CDC42EP1 E4F1 ANKRD39 BHMT BARX2 CEBPG CCDC136 ANKMY1 ARHGAP4 ADORA1 DCAF11 ABHD8 DCLRE1A CDO1 BKGD BCL11A CREB5
DYNLL2 CIDEB AP1AR ATF1 ARHGAP5 CUTC DCTN6 ARMH3 DUS2 CEP162 CNPY1 CTSF CRABP2 ATP6V1D CRIP1 EFEMP2 C6orf132 AIMP2 RTL10 ABCF2 CCDC102A CITED2 DEPDC4 C8orf58 CDC26
ASIC1 ADGRA3 ATP6V1H DKC1 CNNM1 ADRB2 AP4E1 CLSTN1 APBA3 CRK IL40 ACVR1C DACT3 CDK14 CCZ1 FBXW10B CPSF2 CHCHD10 C2orf81 CA14 AGA CCNI BASP1 CFAP58 CFAP52
CAPZA1 ANKRD26 EFCAB10 BMAL1 CTTNBP2NL CYP51A1 GON7 ALKBH2 DCAF10 CCNL2 ADRA1B C8orf34 DOCK8-AS1 DEPDC1 EPOP DCHS2 CFL1 ACSL3 AIP CMTM8 AKR1C2 C11orf71 METTL26 DNM1L BTBD18
ARHGEF17 ARG2 ARF5 CHSY3 BCAT1 ARL15 APBA1 DACH2 CNNM2 ABCC10 BOD1 GOLM2 COX6A1 DEK BEND3 CAND2 C11orf24 APMAP ABCC1 C17orf100 AHSA1 ANKRD18B COX7B ABCC3 ANKRD63
CKS1B DUSP4 BRWD1-AS1 BRD4 CBY3 DCUN1D4 CBARP CRB2 DNPH1 ANXA11 ARL2BP ACLY C5orf22 CEP83 ANAPC7 DHRS11 ANKRD52 DNASE1 DLGAP1 CERS5 CNKSR3 ADCY1 CES4A ADCK1 ASF1B
CRACR2A CDH22 C9orf163 BLVRB ARHGAP21 CHSY1 CD82 CYP1B1 COPE APP CSTF2 ABR CLCN3 AZIN1 CDC25B BRK1 APOBEC3F DYSF CCDC85B POLR1G CHCHD6 DCLRE1C DUSP11 DENND4B DECR2
CASK DENND1B CAV1 C1R ADCY2 C20orf96 C12orf57 DYNLL1 C1QL4 ACIN1 CTNNA2 COX6C ADAMTS20 BIRC2 CHEK2 CRLS1 ACER2 DOC2GP EFCAB12 TMEM266 CIROZ NDUFAF8 ALKBH5 COPS7B DEPTOR
RRM2 CHAC2 AFG3L2 ARID2 BATF3 CCNK CCNF ATP6V1B2 DHRS4-AS1 DCXR COQ8B BICDL3P CXorf58 CFAP69 CNTROB ARID4B BBS9 APOE ARID5A C1orf226 BMP1 CCNB2 CR2 ATP6V0E1 ATMIN
BAG2 DDAH2 ACTR6 COL9A2 CAP1 CD38 CBLN2 C11orf16 ARSK AASDHPPT ACAT1 CD320 AK9 ATP5PF CDHR2 CTPS2 CHRNA3 BLOC1S4 HOATZ AGRN CORO7-PAM16 DBP DGKH PGCKA1 ANKH
CSRP2 DLX3 BDNF-AS CARD6 ADA BUD31 EMSY CGB2 ANKRD13C BMP2 CDKN2A-AS1 CIART BRPF3 C1RL-AS1 AKR1E2 CNTN6 BCKDHA CCDC117 CDC14A CFAP73 BICDL2 ASTN2 BBIP1 CHD9 AP5M1
CAMK4 AZI2 BMF CDYL2 ACBD7 CDK10 DESI2 APC COQ10B SNHG32 AIDA CASP7 COL13A1 BRINP1 ALKBH4 ABHD14B CA11 COL6A2 SPMIP4 ATP5MC1 AQP3 CYBRD1 CCNA2 CMTR2 ARF1
DDX6 AHCTF1 AZGP1P1 ADAMTS9 ARF3 AMIGO2 LINC02870 BCL2L11 DEFB132 CXCR4 ALPL CBX3 ARHGAP40 ADGRD2 ATP1B1 BOD1L1 DAPK2 CNNM3 B3GLCT EARS2 CPE BCO2 ATXN7L1 CNTNAP4 CEBPA
NOPCHAP1 AK5 DESI1 AAK1 AOX1 CTSL ATXN7L3 DIAPH1 COL23A1 CCDC87 UQCC4 DNAAF9 AP1S3 CLEC12B ZNF22-AS1 CYB561D1 MTRFR ABI1 ATP8A1 ARHGAP24 CDH12 CEACAM1 LINC02913 CRKL DPYSL3
DNAJC16 CACNA1S CFAP184 ALG3 ATP2B4 CBLN1 BAMBI CCS CCER1 ANKRD30BL CDC27 CENATAC CRTC3 ARRB2 DHX37 DMTF1 DHRS7 ARMC5 ANAPC2 ARSJ SLC49A4 AMACR COL5A2 ANG CAPNS1
ARSB CDX1 CAAP1 CCDC80 ART4 BIRC7 ARRDC1-AS1 CELF2 DPF3 CCDC28B ACTL10 CTTNBP2 AKT2 DDB1 COLCA1 CYP20A1 ANKRD19P ANKHD1-EIF4EBP3 CCDC6 CDKN2D ATXN1 ADK CPZ BTN2A1 TMEM250
CNR1 CSHL1 DAB2 AFF1 CHGB CHST13 ARID1A DHX35 BMPER BRI3BP DAAM2 ALG8 CFAP418 ANKRD17 BANK1 C2orf42 DIS3L CFD MYG1 ANK3 ADPGK ABHD4 DNAAF19 CCDC184 ACSF2
ACAA2 ECI1 ARSI BRIX1 CNTFR C1S CPVL BLOC1S3 ABHD15 ANTXR1 BACC1 AANAT ACADL ALDH3B1 COPS5 CYP3A7 CNDP2 DENND6B BCAM ARV1 C1orf216 BIVM BBS10 AGPAT2 DDIT3
C19orf73 ARHGEF3 CACNA2D1 CSF3 CALHM2 CENPS DENND2C CHP1 DISP2 KNL1 ALDH7A1 DDX41 C1QB CETN4P AGBL5 POPDC1-AS1 C3orf80 ANKRD13B BHLHE41 ABHD14A APCDD1 CEACAM8 CALB2 CIMIP6 CEP350
CLSTN2 B3GAT2 CLGN CTSC DMRTA1 CDC37L1 CEBPB ANKRD44 BRMS1 ASCL2 ANKRD37 BTG1 MEIOC CIITA CH25H BACE2 ODAD3 BCL2 APRT VPS50 CCDC88C CDK18 NOCT CTNND1 C3orf70
EDIL3 ATP8B2 SGF29 DGCR6L CARD9 CD276 DACT1 DOK5 CEBPD CCR10 DYRK2 TRMO AP2A2 ACTB CBLL1 CCNDBP1 CASP3 ALG11 CDK9 KCNJ5-AS1 CHDH POPDC1 EFCAB13 SOFU1 DNAH14
CTNNB1 CCND3 CFLAR ACAA1 CAPN1 CLEC14A DGUOK CCDC150 ARMH4 AMPD3 CNN3 ADAMTS3 AP2M1 CA13 DDR2 CREB3L4 CDK5RAP1 CCT6A3P C11orf96 CENPV ARL6 DGKD COMMD7 CYP46A1 CMTM3
CLIC3 CDC14B DDX31 CCNT1 DOCK5 BANF2 CLTA CELF1 ATP13A1 MAIP1 CALM2 CFAP410 CRY2 CAPG DNAAF1 DPYS ACVR2A DUSP28 COQ6 CLXN C14orf132 ANKRD11 AMER1 BEX5 BROX
COPA ATAD1 CPNE5 CLOCK B3GNT9 BAP1 APLP2 ADAMTS12 AK3 DIS3 DMC1 ADAMTS19 BCL2L1 ATG2A CYP4V2 CATSPERT CASKIN2 DPYSL5 ADISSP ANGPT2 DTX4 CCZ1B CHUK AGO1 ODAD1
E2F5 ARMCX5-GPRASP2 CLDN23 CARNMT1 ANKLE1 DCLRE1B DOK2 CDK17 CDKL4 API5 ANKRD20A2P AP4M1 CXorf38 COQ10A CPT2 INTS15 DIDO1 CLNS1A DNAJA4 AHNAK CNIH1 CBX2 MTRES1 CCR1 LINC02249
ADAM23 DNAJC24 CCKBR DEMA1 CHST2 CACNG7 DHRS4 ANP32B CSK CDK5 ADM5 CCDC92 COLEC11 EEF1D BCLAF1 SAXO5 CCNP ANKRD46 ARFGAP2 DENND3 CXorf66 DDX60L TRAPPC14 ACTR1A CDC34
CCT7 DUSP2 WHRN BCL11B AHSG ACE BOC BACH2 CAPN15 CUL5 E2F1 ARL14EP CPN2 ARMC12 C9orf85 C14orf119 CREBZF DDX23 AARS2 ATF7IP CLEC11A AMDHD1 VPS35L ACTR1B ECSIT
C19orf25 ACOT12 ABCC4 BMP4 ANKIB1 FAM241A DRG2 VSIR C1QTNF1 CEACAM3 DGKE CEP85 CAPZA2 BRWD1 ACTR3B AXIN1 CSRP1 DDX1 MACIR CD8A ACTA2 ABCE1 ARPC4-TTLL3 CSDE1 C1orf122
CYLD CPAP CDK11B ATP7A CNRIP1 AP3M1 BUB3 CDKN1C ADAMTS14 COL8A1 CYFIP2 C11orf87 CORO1C ATP5MC3 CCDC163 ABTB3 DPP9 CNOT11 CKLF-CMTM1 BPI BAZ2B ACAD8 CORO2A CYP26A1 BPGM
CCDC38 CLIP1 CDC42BPB ALG10 FAM194C CAMK1D ACTL6A ABHD17B CRIM1 ASNS ACTN1 BRINP3 CHCHD5 ACTL8 CASP8AP2 CDH24 MRNIP CC2D2B BLOC1S2 CCL1 C2CD2 APLN DDX11L2 CCDC97 ADSL
CHST12 EEF2 DPEP3 LINC02875 CASC3 CCDC149 MIR1915HG CLUL1 AP1G2 ARFRP1 CARS1 ATP5MG CKAP2 ARHGEF26 C1orf21 C6orf141 ADAMTS16 CD40 ACOT1 CDKN2AIP CCDC66 CSRNP1 DKKL1 ALG2 MUCL3
CSNK1A1 CSNK1G1 ALMS1 CTSO CUL4A DSEL ASAP1-IT1 DLG5 ANXA2P2 AADACL4 C22orf46P CTPS1 ASF1A C21orf91 CDKN3 CPNE4 ABCC5 CHN1 ATG3 ANKRD31 ANKRD18DP DNAJB8-AS1 DPH1 CFAP77 DGAT2
DNAH7 CCDC159 BRD7 TSPOAP1 CACYBP BLOC1S5 ALCAM PIERCE1 AIFM2 DRC1 COG3 SLIRP-OT1 C3orf49 CFAP95 ALDH3A2 ATAD2 UQCC6 LINC02210 E2F3 BBS2 BATF2 CRIPT B4GALNT4 BSPRY EFCAB11
COG6 COLEC12 ATP11C AMDHD2 CTBP2 CRELD1 ADAMTSL2 APLF C12orf56 ARID5B CCNO ARPC4 DIPK2A B4GALT7 BCRP2 NCBP3 CABP1 CRY1 CHMP6 B2M CCNB1IP1 CHD7 DTWD2 DCAF12 CCDC140
BRAF ANKRD53 CGNL1 AAMDC A2ML1 CBX6 ALDH5A1 CLASRP BMPR1B EBF2 RAB5IF CFAP97 DUSP12 DCLK1 CALCB DNAJC10 RBIS CD83 SMIM29 CYB5R4 AGBL3 CRYM ARK2N AURKAIP1 FYB2
CCPG1 ATP6V0C DRAM1 CATSPER2P1 C1QL1 BPTF DECR1 DEPDC1B CCNJ C17orf58 ANXA6 ATOH8 CUX1 ADAMTSL4 ARC DUSP13B ANXA7 MIX23 BCAP29 EEF1E1 COL12A1 FIMP1 BNC2 CYB5A CORIN
CEP126 ATG12 CCBE1 CYB561D2 ABCB6 CRHBP CAST ABHD13 ASRGL1 ADCK5 ADAM9 COL11A1 EEA1 BMPR1A AAAS COMT CREG2 C4orf36 COL6A4P1 DCC DUSP16 C1orf220 COQ4 CFL1P1 B3GALT6
COL1A1 DHRS7B DRC2 CAND1 DCAF6 AGO4 CDC42SE1 CCT3 ANKRD45 ADAMTS15 ADRA1D DPY19L1 AXDND1 ABCB8 VMA22 TMEM121B COL14A1 ANGPTL5 CDADC1 C16orf95 AQP7 DAZAP2 ARHGAP6 DROSHA BAK1
ALS2 DLG4 CTC1 ATF5 PRMT2IP ARPC3 B4GALNT1 CPS1-IT1 DKFZP434A062 BNC1 ALS2CL CCDC69 ARL2 BTN2A2 DNAJB2 ATOH1 CYTH3 AARD CA5B ADCYAP1 DAAM1 C8orf76 AKIRIN2 C9orf50 COL1A2
CREB3L2 CCNYL1 C2CD3 ARHGAP12 DUSP23 ALG6 CPNE7 AKR1A1 ARL5C ADAMTS1 ABCA15P DCPH1 ARL6IP4 C17orf75 COMMD10 DDX11 CX3CL1 AXIN2 DLX2 APOA1 ADRA2C EDEM2 CCN2 DNAJC14 APOL5
AP3S1 ABCA17P BTBD7 CENPS-CORT ALDH1A2 DNAJB14 CISD1 CLTB ACTR3C DHX33 COMMD8 C3orf18 GPAT4 ATPAF2 AFAP1L2 CPNE3 APOO CSE1L DYNLRB1 CPNE8 ACVR1 CHST15 ATAD2B BIN1 CDAN1
BICD2 LINC03042 B4GALT6 ARFIP1 DUSP1 EOLA2 C5orf34 BCR COL27A1 DAGLA ANKAR DNAJC21 BRD3 ATP6V0B DRD3 CSAD CLSPN AKAP5 ECI2 CPSF7 CMPK2 CDC42EP2 DNAAF3 ATCAY CMTM2
DZIP1L ADSS2 DEDD2 CATSPERG CAMKK2 CACHD1 DTWD1 DKK1 TEX55 C19orf44 CKLF ATP6V1A ABCA2 DRD1 BTBD10 AMMECR1L CCNI2 CBL DPP8 BOLA3-DT PAK6-AS1 CIMIP2C ATP11B CATIP ACAD11
CFAP97D1 CCNT2 ARHGAP29 ANKRD33 CFAP68 ADGRL2 CERS1 CFAP20 C5orf63 PKD1L1-AS1 AVPR1A CYTH1 ADAMTS9-AS2 ALOXE3 DOCK4 APBB1 CNOT7 ANKK1 DRC12 ATG4C DNAH11 LINC01621 CDKN2C CCDC47 DAB1
CTR9 ADGRB3 BDNF CHRNA5 BTBD17 CORO2B DOCK1 ATP1B3 CDR2L CREB1 DAB2IP CRCP CHMP5 AMOTL2 CDH11 CCDC74B CAGE1 BANP ABCB10 ACAP2 EBAG9 ADAM15 DNMT3A DISP1 CRH
CDS1 DALRD3 BEX1 DLAT CACNA1C CNTN5 ARMCX6 AVIL CRBN ATOH7 ADAMTS6 ODR4 ABCD4 DLL3 ALG1L1P CELSR1 DENND1C CAPN7 CDK13 B9D1 DUSP7 ATG13 ARL8B CADM2 CYC1
CASD1 DEFB135 CST9 CHCT1 AKR1B15 C15orf62 AGMAT CD55 AMZ1 CAB39 BRMS1L ACBD6 CSRNP3 EAPP CDS2 CEP192 ARIH2 CEBPE AKR1B1 DEPP1 DEFB121 ANKEF1 DYRK1A DNAH6 CNTNAP1
LINC02902 BEST4 CLIP3 DUSP3 FAAP100 CD2BP2 CDH2 BRD8 BNIP3 CFAP119 DTX3 CHMP1B CT45A6 CNTNAP2 DPH6 COL20A1 CDON ATG101 C11orf58 C1orf52 CENPN ASAH1 CPA1 CITED4 COL26A1
CERK CXXC1 CTNS ARPP19 APOBEC3B AFTPH CEP44 CASP10 TRIR COL22A1 BRCA1 CDC42 CDC20 ABCD2 DDX10 CNOT6 CAPN5 CLPB ANKRD9 ANKRD10 BCAT2 ADAT1 CALR CNOT8 DAPK3
CNOT6L CCDC63 ATP1A1 ACADVL DMAP1 CENPA CMSS1 DNAAF2 CMC2 COL5A1 DPF2 CADPS COQ5 ALKBH1 BIRC3 ARHGEF16 ASB9P1 CPLANE1 CTRL CELF5 CDC45 CEMIP COXFA4L3 ASAP1 CLIC4
ADGRA2 ATXN7L3B S1PR3 CCDC71L CCDC18 CMKLR1 ARHGAP27 CLIC6 ARL2-SNX15 AKR7A2P1 CNOT10 ANAPC4 ATG7 ALDH1L2 CREB3 C2CD4A AHCYL1 ABHD3 CCDC85A CCDC83 CCDC82 ARTN AMN1 BSND BBOF1
APOL4 CCN1 BTBD1 DHRS4L1 CPD ADRB3 B4GALT4 C12orf42 ASGR1 DGKA CXXC5 ALX1 ARL6IP1 CLSTN3 CRYZ BBS4 BLOC1S1-RDH5 BBS12 DPP3 CMAHP FMC1 COX14 ANKLE2 CRTC2 ARHGEF1
ARMCX5 CTIF CCL27 CSF1 COL4A1 DDI2 DMAC2 IFT38 BTG4 DNMBP CYB5D1 CHST10 CCDC180 ARHGAP17 DDX21 ARAF C2orf69 CTNND2 ACCS ATL3 CBR4 ADGRG3 COG5 BCL7C AIPL1
APBA2 CPNE1 ARIH2OS DDX60 BECN1 CT45A1 DHX34 DHODH ATRNL1 CTXN1 CFAP126 ATP6V1F ASAP2 CISH AJM1 CRAT ANKRD36 AADAT CFAP299 DAD1 C6orf62 ACY1 DCAF13 BCKDHB CYSTM1
COG8 ANKRD20A3P CD200 DIRAS1 DHX8 CNIH3 ARIH1 CEACAM6 CSTF3 COA5 DNAJA2 ADPRS CCND1 CNKSR2 CENPB CLEC3A DMAC2L ECHDC2 CTNNA3 BNIP1 DFFB BCL2L12 CKB DUSP14 DLK2
AGTRAP DPY30 BAZ2A CNEP1R1 AKAP1 COIL ARL4A BTG2 BFAR CLCF1 CPEB1 LIAT1 CDKN2A ATP6V0D1 ARHGAP42 C22orf23 C4orf46 CARD8 ACOT13 CD59 ANKS6 CFAP276 CIB2 BCL2L14 DCTD
AAA1 HAPSTR1 AKAP7 C9orf40 CNOT2 DEAF1 DENR CHST7 ACO1 AASS ARMC10 C1QC BLOC1S1 POU2AF3 CNNM4 ALAD DNAJC1 C9orf72 C7orf57 DNLZ CEP57 DHRS13 CD274 ADAMTS10 DIP2B
ALKBH8 CDH4 DVL1 CALR3 ATOX1 C15orf61 COPS4 CARINH CCDC7 CTDNEP1 ABCA1 BDP1 DNAJC11 ATP6V1G2 UTP25 DMTN BAHD1 CPT1B CCDC110 C1orf50 CCDC39 DPP4 CPED1 ANGPTL4 ATL1
RIGI ANAPC10 AOC2 CPEB2 CLASP2 CELSR3 ADRA2B DAZAP1 DES AMIGO3 CDKN2B-AS1 DNPEP DRAM2 DMPK ACOT2 DAPK1 ECHDC1 DLEC1 CCDC142 BTG3 ARRDC3 BTN2A3P CLN3 BTC AP5S1
CCDC174 COMMD4 ATM CDV3 ATP8B3 CBX4 ALDH16A1 ASB6 EPCIP-AS1 ARHGAP18 ARHGEF39 AP4B1 LINC03040 DCTN4 CEBPZ DIRC3 ATP5PO C12orf71 ATP6V0E2 CECR3 CAMLG NAXD AGAP1 CDC7 ACYP2
ACTR8 CDK5RAP3 AHI1 CRNDE ACAP3 CYP27B1 EEF2K CTNNA1 C9orf78 CNPPD1 DNAH10 ABHD17C CCDC124 APH1B CTDSPL ANKRD13D ARHGEF12 CGB1 SPACDR DNAJC15 DYNLT1 CRYBG1 ATG16L1 DCTN2 CT62
CDK20 ANXA2R DSE BPIFA2 CMTM4 CIB1 C21orf58 BCAR3 APOL2 CCT2 DDX28 DPH7 ANAPC1 CA2 DEF8 CABLES2 DUS4L CENPL C1QBP CLU ARPC5 DUSP26 AIG1 PRXL2C ADAM12
ACOT4 CASP9 CDK8 BRAT1 C1orf35 ADAMTS2 CLDN11 CEPT1 DCDC1 ADCY8 CIMIP5 HROB CXCL2 CHRND APAF1 EDN1 ARSA CD24 CDK3 ARHGEF2 CD14 CABCOCO1 BTF3 CATSPER4 ANKRD20A5P
COX8A BOLL CGRRF1 DNTTIP1 APOBEC1 DDN CHD1L BAG1 CES2 ECEL1 DTD1 CHLSN ATP6V1C1 DPH2 DDX18 CRISPLD1 BAG3 CYTL1 DARS2 COMMD6 CHRNA7 DDOST CHD2 YWHAH-AS1 DNM2
ANP32E CFAP46 E2F2 B3GALT4 DNAH12 COPZ1 DSTN DPAGT1 B3GNT2 DTL ACBD3 BLID AIF1L ARMH1 CCDC107 CASP2 COMMD1 DDX42 ABCA4 CEP152 AATF ATP5MC2 CLCN2 CBLC CORO7
DEF6 DMXL2 STMP1 DDX52 DUSP9 BLM CSPP1 CADM1 ARHGAP5-AS1 CHRNE CCNL1 ADRM1 ADORA2B CCDC144CP IFTAP C16orf86 CWC27 DUSP10 ATP9A ARHGAP19-SLIT1 CASKIN1 DOCK6 AP1S2 AGFG1 CENPF
CHRAC1 CYP26C1 ANO6 CIZ1 CFAP90 BANF1 DPH3 ALPK3 ADSS1 CDC42BPA DBIL5P CASP8 CERCAM CEP135 CERT1 CARS2 ATP5F1E C5orf15 ACP1 ABHD14A-ACY1 CCDC171 DNER ATP5F1D ALAS1 CMPK1
ANKRD2 C2CD5 AGTPBP1 AKIP1 CMC1 DLEU1 ADIRF APOB CYP2R1 CHMP4C DPYSL2 C1orf54 CAMTA1 ABHD1 ADAM32 ATP5F1B CCDC127 ARHGEF28 CYB561 DOCK8 DOCK9 BRF2 CWF19L2 CCDC144A CAD
CADPS2 ASPHD1 GSDME AK4 DNAJC22 ADAM11 APPL2 ALG13 CYP11A1 INAVA LINC02908 C3orf52 DLL4 ADAM30 CXCR5 CEP57L1 NKAPD1 COL2A1 DDX55 CFP AAMP ANGEL1 REX1BD AP3B1 CREM
CNOT4 DKK2 ATP6V0A1 BAIAP2L1 ANKRD36B CDH3 AEBP1 CPNE2 DCUN1D1 ADM B3GAT3 DDX3X CCDC93 CCDC88B DBNDD1 CDC20B ABCA3 ANO8 CCSER2 CDKN2B ANO5 ALDH9A1 BEND6 DGCR6 ATL2
ANXA4 CCDC148 BICD1 DGCR5 CCDC88A ATP12A ZFTA CFAP206 CES3 ADCY4 CEACAM5 DCTN1 AMFR ACHE ECEL1P2 C3orf36 CREB3L1 CRYGN PAX6-AS1 ACP6 BNIP2 AP3M2 ABTB2 CIAO1 BNIP3L
MIR646HG CCSAP DNMT3B CSNK2A2 MTNAP1 CDH13 COCH CDC123 CIRBP-AS1 CDCA8 ADAM17 ACSS2 CPSF1 CYB5R1 DZIP3 CUTA DYNC2H1 CD22 BLOC1S5-TXNDC5 ASAH2B ATF4 ATP6V0CP3 DCAF7 ABLIM3 ARAP1
DCAF5 CTCF BUB1B LINC02716 CHKB DIRAS3 ODAPH BCL2L10 AIRIM CFAP210 CILP DUSP18 ATP5MJ ACER3 COPZ2 ADAMTS17 ARHGEF40 AHCY CLDN6 ESS2 CDK2AP1 BAZ1A BMP6 SPRING1 AFMID
CXCL12 CUL7 ATE1 CGB7 CSMD3 ARHGAP19 DNAJC6 DGCR8 TMEM267 AKAP12 ARHGAP26 AGAP11 ADGRG2 ADGRB2 CSRNP2 CHRM1 DDX46 DCAF15 CALCOCO1 COG2 COL16A1 CSF1R CTSA CHEK1 ACOX1
TLE5 ATP10D CALCOCO2 CFLAR-AS1 DHX15 ARHGDIA CHKB-CPT1B B3GNT7 ANKRD42 CDK11A CDC40 CD44 ALK EAF1 ACOT7 AKT1 CYGB DDX49 CAMTA2 AGAP3 CD300LG ARRB1 C1QL3 ATXN7L2 BICDL1
CD6 ATP1A2 BMP2K DOCK3 ALG5 AGO2 ACTR3 ACBD5 HDHD5 ASNSD1 ANXA5 C6orf89 AQP11 CUEDC2 CLDN1 C20orf203 CTDSPL2 ABHD18 COL4A2 CLDN2 ARVCF CD80 CCDC59 BIK BCS1L
DDX27 EEF1E1-BLOC1S5 ADAMTSL5 COX7A2L TEDC1 CENPO C1orf174 DUSP5 CHCHD4 CASP6 ANKRD34A AJAP1 LINC02872 CYREN BACE1 C1orf56 ACYP1 CXCL5 ZFTRAF1 CCP110 YJU2 CNPY2 ALOX12P2 CALCRL CMIP
CAPRIN2 COMTD1 ARHGEF18 CHD5 CEMP1 DNM1 CA12 CFAP43 AQR DIO3 CCDC137 ADRA2A ABCD1 CXADR BCAP31 CXCL3 CEP95 CAB39L AUP1 C11orf86 CERKL AGT CHPT1 DBF4 CFAP300
BCL2L13 BBS5 D2HGDH CKAP4 CSF2 ATXN2L CNTN4 ALG10B COPS8 CA9 EAF2 ASTL ABHD6 CHMP4A CDH23 DIRAS2 COX11 CC2D1B DDHD2 DET1 ATF6 BRSK2 CHPF AJUBA CD164
COG1 ASXL3 CUX2 BBOX1 C18orf54 CD160 AVPI1 BRWD3 DDB2 CFAP61 CCDC86 BZW1 COX20 ANKHD1 CCDC34 ARF4 CTCFL C1RL ATP2A1 ADPRM ATN1 DOP1A DHX36 CARF ARHGAP22
CCDC90B DUT ARL3 CLYBL DCLK3 AQP6 AFP CDC42EP4 BCL6B ANGPTL2 CFAP263 CDC42SE2 ACOT11 STUM

Set: CTCF_astrocyte of the cerebellum_hg19_2
